GO term: calcitonin receptor activity
Species: Homo sapiens
Database: Gene Ontology annotations
Description: Combining with calcitonin and transmitting the signal across the membrane by activating an associated G-protein; promotes the exchange of GDP for GTP on the alpha subunit of a heterotrimeric G-protein complex.
Identifier: GO:0004948
Parent terms: is a calcitonin family receptor activity
Aspect: molecular function
Evidence codes: IBA biological aspect of ancestor; IDA direct assay; IEA electronic annotation

Genes annotated directly (2):
- CALCR (calcitonin receptor): enables, IDA (part of adenylate cyclase-activating G protein-coupled receptor signaling pathway; part of calcitonin family receptor signaling pathway; has input GNAS) PMID:35324283; IDA PMID:7588285; IEA; IBA
- CALCRL (calcitonin receptor like receptor): enables, IEA
